HRI-mediated signaling
Xenopus tropicalis, Gene Ontology annotations

A series of reactions in which a signal is passed on to downstream proteins within the cell via HRI (also known as EIF2AK1), an intracellular protein kinase that is activated by stress signals, such as heme deficiency, oxidative stress, osmotic shock, mitochondrial dysfunction and heat shock.

Identifier: GO:0140468
Synonyms: EIF2AK1-mediated signaling
Parent terms: is a integrated stress response signaling
Aspect: biological process
Evidence codes: IBA biological aspect of ancestor

Genes annotated directly (1):
- dele1 (DAP3 binding cell death enhancer 1): involved in, IBA
